Transcription factor: ZNF613 (zinc finger protein 613)
Species: Homo sapiens
Database: ChEA3 tissue library, upper GI
Content: genes co-expressed with the factor in samples of this tissue

Co-expressed genes (300):
RAX2, ATP5PDP4, RP3-405J10.5, RP11-44F21.4, PCMTD1P2, RPS10P28, RP11-365D9.1, SUMO4, RP11-102M11.1, SINHCAFP2, TFF3, PAOX, WFDC2, CHN2, RP11-392P7.1, DNAJC16, FSTL4, LYN, RPL35P1, AC073135.8, CICP6, RP11-543B16.1, FBXL13, RP11-377D9.1, MTARC2,
RPEL1, MAPDA, UCHL3, NAP1L4P1, RPL32P3, SLC6A8, KCTD9P4, SH3RF2, TGDS, SYNGR2, RAB11FIP1, PRR5L, ALOX5, FUT3, CD58, CEP70, RP11-550C4.4, ACTR3C, ZSWIM3, SIDT1, RNASET2, ZNF248, AKAP1, RP11-678L1.1, RP11-465B22.3,
AC004556.1, TTC27, HSP90B2P, RNF43, CFAP57, TERB2, AP000769.1, MS4A4E, ZNF141, SEPTIN7P2, RP11-52B19.10, IGFL2, ELF5, GTF2IRD1P1, PEX3, ALCAM, TM9SF3, BRD7P2, RBM25, RP11-546M4.1, WWC2, ANKZF1, TNFSF11, GGPS1, GCLM,
RIF1, ZNRF1, CELSR1, HSP90AB4P, TRIP11, NASP, IQUB, SPAG4, STK35, MBL1P, CAV3, SCGB1A1, LCE2B, TPR, SLC13A3, OR7E154P, NBEA, DBIL5P2, ESCO1, CCNB2P1, NUCLEOLINP1, RP11-196I18.3, FAM86EP, MAP3K7, DIS3L2,
C4orf36, ERV3-1, AC022182.2, CTD-3105H18.14, LIAT1, RSL24D1P8, CFAP43, OMA1, RP13-608F4.5, PISD, SALL4P5, ARGLU1, PDE6B, RPL7P41, NKAPD1, HAUS5, DHRS12, CTD-2410N18.5, UBE2L5, RIMKLA, TCERG1, IFT38, AHI1, PRKCD, INTS2,
RP11-74M13.4, ZNF562, DEUP1, HOXA9, POMP, DOP1B, SLC17A7, ABRACL, TNK1, BBOF1, AGA, SYTL4, RP11-340E6.1, TOGARAM2, PRR13P5, POGK, VN1R74P, METTL2B, MPP7, AC007325.4, NGF, PTGDR2, DYNC2I1, HOGA1, HOMER3,
PIGO, CCL15, SPATA6, ADGB, ZNF775, RP11-641C17.2, PROSER3, PIKFYVE, CRACR2B, PCF11, STRBP, TBX1, ZDHHC20P3, CT62, RP11-471J7.1, GPR180, GAPVD1, RPL17P2, RP11-1152B5.1, RP11-681H10.1, RP11-485M7.1, RP11-365D23.2, VPS35P1, RP4-669P10.19, DUS2,
AL513412.1, ST6GALNAC4P1, ARMC3, RP11-758I14.3, ZNF385B, PHF7, CCDC180, RPS26P28, RP11-777F6.3, GAGE1, MTND4P32, INGX, TYW2, PKNOX1, MTRF1L, RP11-392E22.9, TRIM60P16, HSFY1, CTD-2265D6.2, CARNMT1, NUFIP1P1, PSEN1, ATF5, UCP3, RCN2,
DNAAF4, CASP16P, WI2-89927D4.1, AC005307.3, CDC20B, PRAMEF17, ATP11C, CLINT1, PUM1, TMEM138, CFAP100, KRT42P, RP11-632K20.7, AC004813.1, KATNBL1P6, TMEM115, GREB1L, SEMA6B, RABL2B, FCRLA, DSP, PTRH1, RP11-341N2.5, MTMR3, ISG20,
HYDIN, MYCL, CEACAM6, RFX2, AC091493.1, NUS1, CARHSP1, ASRGL1, ZNF621, LRRIQ1, NME5, MYO6, ZNG1B, RP11-80H18.3, NKX6-2, CSTF3, PON1, WDR49, RAC1P5, KIF27, TPSG1, CTD-2339M3.1, ATG10, UQCC2, RP1,
HELLS, DNAAF1, CFAP47, ABCF2, TFPI, ERCC8, CES4A, CFAP20DC, NAP1L1P3, SKP1, RP13-492C18.2, DYNC2H1, GCC2, ZNF880, PRR19, FGFBP1, SLC16A6P1, CFAP210, RPL23AP77, CAMK1D, CFAP119, ATP5PB, AKAP9, CDHR4, SELENOF,
KCNS3, RPS26P4, NDUFA9P1, PLA2G10, NHERF1, ZBTB5, CTD-2554C21.2, ZNF430, RP11-313J2.1, TRAF6, ZFYVE1, PTGES3, ABI1, CFAP91, PSENEN, RP11-124D2.7, TLR5, ANKDD1B, IL17RA, SART3, OXNAD1, DNAI1, TMEM190, RP11-481N16.1, LRRC19
